Organism: Homo sapiens
Source: ChEA3 tissue library, brain
Content: genes co-expressed with the factor in samples of this tissue

Co-expressed genes (300):
C2orf92 OR52N3P AC013268.3 TAX1BP1 LBX2 TTBK2 TAF12 CYCSP55 MTND1P32 GNPDA2 SKP2 DORIP1 STAT5A SMAP1 PHLDA1 SCART1 CCDC150 ZNF723 RSL24D1 DNTTIP2 PRDX3P1 OR1J1 PATE2 RP11-19G24.2 AL138479.3
CYSRT1 EEF1A1P27 ZNF277 PNPLA5 EOMES NUPR2 PLA2G10 H2BC18 HERC5 ZNF493 GPR137C RFWD3 AC092933.4 MCOLN3 AC145141.1 EVI2A PMCHL2 INSM2 ANKEF1 C19orf47 SLC5A1 TNNI1 OR11A1 RP11-52B19.10 EXOC5P1
RBM44 SRPK3 PDE7A CTD-2266L18.1 TCF20 WHAMMP3 GLB1L3 MYO3A DHRSX SMAD9 C4BPB CEACAM1 LAMA4 PRR16 LINC02898 SLC6A14 CWF19L2 ANKUB1 A1CF RP11-578F21.1 NPFF SLFN12L APOL4 LPO MUC15
NF1 MOCOS SECISBP2 TPTE2P2 LAMP3 KNL1 GCSAML SPATA2P1 SPTLC3 SETP3 LDHC TAP1 TAB3 TMEM150B BSND SULT2A1 MUC20 TMX3 RP11-124L9.1 DHX29 ODR4 C2orf15 ATP10B KCNH7 DPH6
KLRG1 ZNF548 PHF7 CSF3R NLRP11 MANSC1 PSMD12 DISP3 CFLAR RP11-462B18.1 FSD1L ADGRD2 SLMAP FASTKD1 POTEC PDK3 OLA1P3 ACTR3C TCAF2 TMPRSS4 ANXA8 RP11-548H18.2 SMIM22 AC016712.1 WWP2
MCOLN2 TPRXL AC024560.3 RPL3L TFR2 ANKS6 ASPA MAB21L3 TUBBP2 EEF1A1P6 CBFA2T2 SNX13 RP11-467J12.4 ASMT KLF8 NSUN6 NLRC5 UGT1A10 XKR9 ABC7-42418200C9.1 APBB2 POLR3A VEZT CARD6 FAM114A2
CBLB TAF1C DMBX1 VWA5B1 TOGARAM2 EEF1G PGAP1 MDH1B HNRNPLL FITM2 PTBP2 DENND2C DNAL1 UGT8 MYORG CRLF2 RP11-43F13.1 RAD51AP1 EEF1A1P8 AKNAD1 GGA1 HERC2P9 ARL17A NPAP1P2 CASP16P
GADL1 CEP85L IL17RC ISCA2 TMC2 PUM2 NECTIN4 CYSLTR1 AC009237.8 TIAL1 TLR10 KCNE4 TCF4 ATL2 GUSBP3 MAP3K14 AL023806.1 ASB4 EEF1A1P14 MCF2L2 XAF1 TASOR2 MTCO1P25 CCDC81 ABCA8
HELB ABCA1 CENPC GK5 TSKU ABCA6 GVINP1 RNMT CCDC125 SFT2D2 ANKRD62 OTUD6A POU2AF1 RBM25 HNRNPA1P40 TMEM182 FAAP24 MKRN9P PAM16 TMEM212 LGALS8 NIBAN3 LRRC8C PCM1 ATP8B2
NLK MON2 GSTO2 TBC1D32 RNF215 ANXA13 TRMT5 FBXO15 CNOT6 BLOC1S6 LRRC36 CARD8 FAM241A TFAP2C ANLN ZNF669 PLD6 VCPIP1 KYNU NUP54 FOXL2NB KDM3A ANKRD36B LRP8 MARVELD3
CNTNAP3B EEF1A1P5 KCTD3 TIPE3 TAOK3 EXOC8 RP11-680E19.1 SHISA9 LILRA6 FER1L4 SMG1 SAMD4A RP11-1217F2.1 PGBD2 LAX1 TPH2 SMIM12 KPNA5 GBP4 B4GALNT2 UGGT2 ITCH ANP32E PLRG1 XDH
SRD5A1 DMXL1 AC005154.7 RBM27 RP11-553P9.1 EFCAB6 CATIP TJP1 ANO7 AGBL4 KLHL33 KCNK6 PCDHB19P RP11-308D16.2 RB1CC1 ALPK1 FCN1 CHRNA2 MMS22L PTGES3L RP11-307A17.2 L2HGDH PHC3 SULT1B1 FMR1

Transcription factor: ELK4 (ETS transcription factor ELK4)
